microRNA set: YPEL4
Species: Homo sapiens
Database: miEAA, miRTarBase mature

microRNAs (13):
- hsa-miR-138-5p
- hsa-miR-148b-3p
- hsa-miR-3153
- hsa-miR-4456
- hsa-miR-4463
- hsa-miR-4681
- hsa-miR-4691-3p
- hsa-miR-548u
- hsa-miR-639
- hsa-miR-6733-5p
- hsa-miR-6739-5p
- hsa-miR-7161-5p
- hsa-miR-885-3p
